OMIM Gene-Disease Associations
Organism: Homo sapiens
Source: Harmonizome
Disease- or phenotype-causing gene mutations for heritable human diseases or phenotypes curated from biomedical publications

dementia, lewy body: SNCA, SNCB
severe combined immunodeficiency due to il2 deficiency: IL2
{epilepsy, juvenile myoclonic, susceptibility to, 6}: CACNB4
luteinizing hormone resistance, female: LHCGR
{melanoma, cutaneous malignant, 3}: CDK4
albinism-deafness syndrome: ADFN
poikiloderma, hereditary fibrosing, with tendon contractures, myopathy, and pulmonary fibrosis: FAM111B
spastic paraplegia 27, autosomal recessive: SPG27
congenital disorder of glycosylation, type ic: ALG6
mental retardation, x-linked 45: ZNF81
{atherosclerosis, susceptibility to}: ALOX5, ATHS, ESR1
?ehlers-danlos syndrome, musculocontractural type 2: DSE
macrocephaly with multiple epiphyseal dysplasia and distinctive facies: KIF7
growth hormone insensitivity with immunodeficiency: STAT5B
corneal clouding, autosomal recessive: APOA1
3-methylglutaconic aciduria, type iii: OPA3
polycystic kidney and hepatic disease: PKHD1
cardiomyopathy, dilated, 1ii: CRYAB
corneal dystrophy, epithelial basement membrane: TGFBI
preeclampsia/eclampsia 1: PEE1
myopathy, actin, congenital, with excess of thin myofilaments: ACTA1
{schwannomatosis-1, susceptibility to}: SMARCB1
{anorexia nervosa, susceptibility to}: BDNF, HTR2A
hydrocephalus with congenital idiopathic intestinal pseudoobstruction: L1CAM
[blood group, dombrock]: ART4
?retinal dystrophy, juvenile cataracts, and short stature syndrome: RDH11
abdominal obesity-metabolic syndrome: AOMS2
  OMIM mapping confirmed by DO. [SN]. (Human Disease Ontology, DOID_14221)
cleidocranial dysplasia, forme fruste, dental anomalies only: RUNX2
muscular dystrophy with epidermolysis bullosa simplex: PLEC
mental retardation, autosomal recessive 15: MAN1B1
  A specific developmental disorder that involves significant limitations both in mental functioning and in adaptive behavior such as communicating, taking care of him or herself, and social skills. (Human Disease Ontology, DOID_1059)
